microRNA set: sphingolipid transporter activity (GO:0046624)
Species: Mus musculus
Database: miEAA, GO Annotations indirect mature

microRNAs (18):
mmu-miR-1251-5p, mmu-miR-1927, mmu-miR-1933-3p, mmu-miR-297b-3p, mmu-miR-3066-5p, mmu-miR-3473c, mmu-miR-3473d, mmu-miR-434-3p, mmu-miR-453, mmu-miR-466a-3p, mmu-miR-466d-3p, mmu-miR-466e-3p, mmu-miR-466n-3p, mmu-miR-467g, mmu-miR-669f-3p, mmu-miR-669m-3p, mmu-miR-674-5p, mmu-miR-875-5p
